# protein localization to Golgi membrane (GO:1903292)

Organism: Mus musculus
Source: miEAA, GO Annotations indirect mature

microRNAs (25):
- mmu-let-7b-5p
- mmu-miR-124-3p
- mmu-miR-149-5p
- mmu-miR-223-3p
- mmu-miR-3065-5p
- mmu-miR-3088-3p
- mmu-miR-324-3p
- mmu-miR-329-3p
- mmu-miR-342-5p
- mmu-miR-34b-5p
- mmu-miR-362-3p
- mmu-miR-362-5p
- mmu-miR-452-3p
- mmu-miR-466d-5p
- mmu-miR-466i-3p
- mmu-miR-466i-5p
- mmu-miR-466k
- mmu-miR-466l-5p
- mmu-miR-494-3p
- mmu-miR-539-5p
- mmu-miR-706
- mmu-miR-743a-3p
- mmu-miR-743b-3p
- mmu-miR-758-3p
- mmu-miR-7b-5p
